# positive regulation of mesoderm formation (GO:1905904)

Organism: Homo sapiens
Source: miEAA, GO Annotations mature

microRNAs (1):
hsa-miR-1-3p
